microRNA set: NFKB2
Species: Homo sapiens
Database: miEAA, NPInter precursor

microRNAs (2):
- hsa-mir-29c
- hsa-mir-98
